Organism: Homo sapiens
Source: Enrichr library BioPlex 2017
Set type: proteins that physically interact with the named protein or belong to its complex
Resource: http://bioplex.hms.harvard.edu/

Genes (10):
- HBZ (hemoglobin subunit zeta)
- YBEY (ybeY metalloendoribonuclease)
- CWC15 (CWC15 spliceosome associated protein)
- CPLX3 (complexin 3)
- WDFY1 (WD repeat and FYVE domain containing 1)
- GBP6 (guanylate binding protein family member 6)
- THEM4 (thioesterase superfamily member 4)
- RABL3 (RAB, member of RAS oncogene family like 3)
- HOXB5 (homeobox B5)
- GYG2 (glycogenin 2)

Gene set: SIRT5
